# resistance to chemicals: increased (fluconazole)

Organism: Candida albicans SC5314
Source: Candida Genome Database phenotype annotations

Genes whose perturbation gives this phenotype (74):
- CAALFM_C407140WA (uncharacterized protein): null, homozygous diploid, classical genetics, RPMI+MOPS+Histidine medium , 6 hours without shaking at 37 d, 24 hr fluconazole treatment in 96 well plates PMID:23572557
- PEP12 (SNAP receptor): null, homozygous diploid, classical genetics PMID:25666149
- SUV3 (ATP-dependent RNA helicase): null, homozygous diploid, classical genetics PMID:15813744
- ALK8 (Alk8p): overexpression, heterozygous diploid, classical genetics PMID:11536334
- ENT2: null, homozygous diploid, classical genetics PMID:34585966
- TAC1 (Tac1p): gain of function, homozygous diploid, classical genetics PMID:40889133; activation, heterozygous diploid, classical genetics, mutation also causes increased rhodamine G6 efflux; codominance/dosage effects observed PMID:16452151; activation, aneuploid, classical genetics, increased fluconazole resistance in aneuploid strains with multiplied hyperactive TAC1-1 allele PMID:18363649
- OCT1: null, homozygous diploid, classical genetics PMID:38921377
- CAP1 (DNA-binding transcription factor): activation, aneuploid, classical genetics PMID:9922230; gain of function, heterozygous diploid, classical genetics PMID:41628278
- YPT72 (Rab family GTPase): null, homozygous diploid, classical genetics PMID:25666149
- SLA1 (cytoskeletal protein-binding protein): null, homozygous diploid, classical genetics PMID:39464835
- RCA1 (Rca1p): null, homozygous diploid, systematic mutation set PMID:22581526
- END3 (End3p): null, homozygous diploid, classical genetics PMID:35234488
- VMA2 (H(+)-transporting V1 sector ATPase subunit B): repressible, heterozygous diploid, classical genetics, repressing conditions (doxycycline) PMID:25038082
- CAALFM_C107050CA (ATP-dependent 5'-3' DNA helicase): null, homozygous diploid, classical genetics PMID:29203491
- QDR3 (Qdr3p): null, homozygous diploid, classical genetics PMID:35671978
- MRR1 (Mrr1p): gain of function, homozygous diploid, classical genetics PMID:18577180
- ERG26 (sterol-4-alpha-carboxylate 3-dehydrogenase (decarboxylating)): overexpression, homozygous diploid, classical genetics PMID:36475771
- FCR1 (Fcr1p): null, homozygous diploid, classical genetics PMID:9864335
- FEN1 (fatty acid elongase): null, homozygous diploid, classical genetics PMID:30374049
- SIT1 (siderophore transporter): null, homozygous diploid, classical genetics, RPMI+MOPS+Histidine medium , 6 hours without shaking at 37 d, 24 hr fluconazole treatment in 96 well plates PMID:23572557
- AHR1 (Zn(II)2Cys6 transcription factor AHR1): null, homozygous diploid, systematic mutation set PMID:22581526
- ERG11 (sterol 14-demethylase): gain of function, unknown ploidy, classical genetics PMID:34060660; gain of function, unknown ploidy, classical genetics PMID:36654793; reduction of function, heterozygous diploid, classical genetics PMID:16276890; 4 more
- GUP1 (O-acyltransferase): null, homozygous diploid, classical genetics PMID:20843317
- HPT1 (hypoxanthine phosphoribosyltransferase): null, homozygous diploid, classical genetics, RPMI+MOPS+Histidine medium , 6 hours without shaking at 37 d, 24 hr fluconazole treatment in 96 well plates PMID:23572557
- PDR16 (phosphatidylinositol transporter): overexpression, heterozygous diploid, classical genetics PMID:16796687
- MDR1 (Mdr1p): null, homozygous diploid, classical genetics, resistance is induced upon adherence to a substrate PMID:15328097; overexpression, heterozygous diploid, classical genetics PMID:16569853
- KSR1 (3-dehydrosphinganine reductase): gain of function, homozygous diploid, classical genetics PMID:39213436
- CAALFM_C302870CA (uncharacterized protein): null, homozygous diploid, classical genetics, RPMI+MOPS+Histidine medium , 6 hours without shaking at 37 d, 24 hr fluconazole treatment in 96 well plates PMID:23572557
- QDR2 (Qdr2p): null, homozygous diploid, classical genetics PMID:35671978
- MET3 (sulfate adenylyltransferase): null, homozygous diploid, classical genetics, RPMI+MOPS+Histidine medium , 6 hours without shaking at 37 d, 24 hr fluconazole treatment in 96 well plates PMID:23572557
- CWR1: null, homozygous diploid, classical genetics PMID:39611854
- AUT7 (ubiquitin-like protein): null, homozygous diploid, classical genetics, at 30 deg for 48 h PMID:42361441
- ROA1 (Roa1p): null, homozygous diploid, classical genetics PMID:29158264; null, homozygous diploid, classical genetics PMID:26975389
- AAF1 (C2H2-type transcription factor AAF1): null, homozygous diploid, systematic mutation set, strongly resistant PMID:20041210
- MNL1 (Mnl1p): null, homozygous diploid, systematic mutation set, strongly resistant PMID:20041210
- CMP1 (calcineurin catalytic subunit A): activation, heterozygous diploid, classical genetics, increased survival at drug concentrations over MIC; CNAtr allele, truncated at residue 499 PMID:12753189
- SCH9 (serine/threonine protein kinase): null, homozygous diploid, classical genetics PMID:21335533
- ERG3 (C-5 sterol desaturase): null, homozygous diploid, classical genetics PMID:12878497; null, homozygous diploid, classical genetics PMID:29789366; null, homozygous diploid, classical genetics PMID:29203491; 3 more
- ADP1 (putative ATP-dependent permease): null, homozygous diploid, classical genetics PMID:29203491
- QDR1 (multidrug transporter): null, homozygous diploid, classical genetics PMID:35671978
- SLD1 (Sld1p): null, homozygous diploid, classical genetics PMID:29203491
- NDT80 (transcription factor): reduction of function, aneuploid, classical genetics, R432A allele does not restore wild-type fluconazole sensitivity in homozygous null mutant background PMID:17005790
- CKA2 (casein kinase 2 catalytic subunit): null, homozygous diploid, classical genetics, phenotype is rescued by cyclosporin A, indicating involvement of the calcineurin pathway PMID:15813744
- ERG25 (methylsterol monooxygenase): overexpression, homozygous diploid, classical genetics PMID:36475771
- RTA3 (Rta3p): overexpression, homozygous diploid, classical genetics PMID:27480868
- HFL1 (DNA polymerase epsilon noncatalytic subunit): null, homozygous diploid, classical genetics PMID:38535230
- RVS167 (amphiphysin): null, homozygous diploid, classical genetics PMID:19596778
- CAALFM_C402260CA (putative methyltransferase): null, homozygous diploid, classical genetics, RPMI+MOPS+Histidine medium , 6 hours without shaking at 37 d, 24 hr fluconazole treatment in 96 well plates PMID:23572557
- UPC2 (Upc2p): gain of function, heterozygous diploid, classical genetics PMID:21078937; overexpression, heterozygous diploid, classical genetics PMID:15855491; activation, homozygous diploid, classical genetics, hyperactivation causes constitutive induction of ERG11 PMID:19884367
- CDR1 (ATP-binding cassette multidrug transporter): null, homozygous diploid, classical genetics, resistance is induced upon adherence to a substrate PMID:15328097; overexpression, heterozygous diploid, classical genetics PMID:11967831
- ZCF3 (Zcf3p): null, homozygous diploid, systematic mutation set PMID:22581526
- VPS21 (Rab family GTPase): null, homozygous diploid, classical genetics PMID:25666149
- ZRT2 (low-affinity Zn(2+) transporter): overexpression, homozygous diploid, classical genetics, tolerant of FLC PMID:39078851
- CRZ2 (Crz2p): null, homozygous diploid, systematic mutation set, strongly resistant PMID:20041210
- FEN12 (fatty acid elongase): null, homozygous diploid, classical genetics PMID:30374049
- GPD1 (glycerol-3-phosphate dehydrogenase (NAD(+))): null, homozygous diploid, classical genetics, RPMI+MOPS+Histidine medium , 6 hours without shaking at 37 d, 24 hr fluconazole treatment in 96 well plates PMID:23572557
- KEM1 (chromatin-binding exonuclease): null, homozygous diploid, classical genetics PMID:15813744
- AAH1 (adenine deaminase): null, homozygous diploid, classical genetics, RPMI+MOPS+Histidine medium , 6 hours without shaking at 37 d, 24 hr fluconazole treatment in 96 well plates PMID:23572557
- DPB4 (DNA polymerase epsilon noncatalytic subunit): null, homozygous diploid, classical genetics PMID:38535230
- ERG6 (sterol 24-C-methyltransferase): null, heterozygous diploid, competitive growth PMID:17604452
- HGT13 (Hgt13p): null, haploid, classical genetics PMID:41745238
- PMC1 (calcium-transporting ATPase): null, homozygous diploid, classical genetics PMID:30728284; null, homozygous diploid, classical genetics PMID:12753189
- RCH1 (Rch1p): null, homozygous diploid, classical genetics PMID:22530691
- ATP1 (F1F0 ATP synthase subunit alpha): null, homozygous diploid, classical genetics PMID:28280492
- CAALFM_C204700CA (uncharacterized protein): null, homozygous diploid, classical genetics, RPMI+MOPS+Histidine medium , 6 hours without shaking at 37 d, 24 hr fluconazole treatment in 96 well plates PMID:23572557
- SDH8: null, homozygous diploid, classical genetics, resistant both in vitro and in vivo PMID:39403939
- ERG27 (3-keto-steroid reductase): overexpression, homozygous diploid, classical genetics PMID:36475771
- BCR1 (transcription factor BCR1): null, homozygous diploid, systematic mutation set, strongly resistant PMID:20041210
- REP1 (Rep1p): null, homozygous diploid, classical genetics PMID:19527793
- RAP1 (DNA-binding transcription factor): null, homozygous diploid, classical genetics PMID:29203491; null, homozygous diploid, classical genetics PMID:40265929
- MGE1 (Mge1p): overexpression, classical genetics PMID:28720726
- HSP90 (Hsp90 family chaperone): overexpression, homozygous diploid, classical genetics, on both glucose and galactose as carbon sources PMID:40867993
- ERG251 (Erg251p): overexpression, homozygous diploid, classical genetics PMID:36475771; gain of function, heterozygous diploid, classical genetics PMID:39078851
- POL32 (DNA polymerase delta subunit): null, homozygous diploid, classical genetics PMID:36601868

Parent terms: is a resistance to chemicals: increased
